Organism: Homo sapiens
Source: Harmonizome dataset GO Biological Process Annotations 2025
Set type: biological process
Association: gene-biological process associations from curated gene annotations
Measurement: association by literature curation

Genes (140):
AGO2 ALKBH5 ANG ANLN AREG ASB2 ATXN2 ATXN2L AUP1 BICD1 BIN2 BSCL2 C9orf72 CAPN3 CAPRIN1 CCDC61 CDS2 CENPA CENPC CENPE CENPF CENPT CENPW CEP63 CEP85
CHEK2 CIRBP CSDE1 CSNK1D DAZAP2 DBNL DDX3X DDX6 DHX29 DHX37 DLGAP5 DYNC1H1 E2F4 EDC3 EIF1AX EIF2A EIF2S1 EIF4ENIF1 EIF5 EIF5B FARP2 FITM1 FITM2 FLII FMR1
FUS FXR1 G3BP1 G3BP2 GOLGA2 GRB7 HAUS1 HAUS2 HAUS3 HAUS4 HAUS5 HAUS6 HAUS7 HAUS8 HDAC3 INO80 JMJD6 KASH5 KLHL41 LDAF1 LIAT1 LIMD1 LMOD1 LMOD2 LMOD3
LSM14A LSM14B LSM3 LSM4 MAPRE1 MAPRE2 MAPRE3 MAPT MCIDAS MIS12 MOSPD2 MYH6 MYL9 MYOZ1 NCOR1 NEK2 NEK6 NEK7 NPM1 NUP62 OGFOD1 PATL1 PATL2 PGM5 PISD
PLA2G4C POGZ PPP2R1A PPP2R1B PRRC2C PSPC1 RBM14-RBM4 RC3H1 RCC1 RNF213 RPS23 RPS3 SAC3D1 SH3PXD2B SMIM22 SQLE SQSTM1 STARD9 SUGT1 TIA1 TMOD1 TMOD2 TMOD3 TMOD4 TNKS
TNRC6A TUBGCP2 TUBGCP3 TUBGCP4 TUBGCP5 TUBGCP6 UBAP2L VCX WNK1 WNK3 YTHDF1 YTHDF2 YTHDF3 ZAR1 ZFYVE1

Gene set: membraneless organelle assembly
Link: http://amigo.geneontology.org/amigo/term/GO:0140694
